# submucosa of pelvic urethra of male

Organism: Mus musculus
Source: Alliance of Genome Resources curated wild-type expression
Aspect: anatomical structure

The submucosa of pelvic urethra of male (smplur) (TS:25-TS:28) is the mesenchymal layer located below the muscularis mucosa of pelvic urethra, between the muscularis mucosa and muscle layer of pelvic urethra, comprised of mesenchymal/fibroblastic cells. Marked by Foxf1a mRNA at E17. Can be distinguished from the lamina propria of pelvic urethra as it does not express Snai1 mRNA at E17.

Genes expressed here (17):
- Mlh1 (mutL homolog 1): (TS28, RNA in situ) PMID:23920106; (TS25, RNA in situ) PMID:23920106
- Wnt5a (WNT family member 5A): (TS28, RNA in situ) PMID:21936019; (TS25, RNA in situ) PMID:21936019
- Pms2 (PMS1 homolog2, mismatch repair system component): (TS25, RNA in situ) PMID:23920106; (TS28, RNA in situ) PMID:23920106
- Wnt16 (WNT family member 16): (TS25, RNA in situ) PMID:21936019; (TS28, RNA in situ) PMID:21936019
- Tet1 (tet methylcytosine dioxygenase 1): (TS25, RNA in situ) PMID:23920106; (TS28, RNA in situ) PMID:23920106
- Apobec3 (apolipoprotein B mRNA editing enzyme, catalytic polypeptide 3): (TS25, RNA in situ) PMID:23920106
- Dnmt1 (DNA methyltransferase 1): (TS28, RNA in situ) PMID:23920106
- Fgf10 (fibroblast growth factor 10): (TS25, RNA in situ) PMID:21905163
- Wnt5b (WNT family member 5B): (TS25, RNA in situ) PMID:21936019
- Wnt2b (wingless-type MMTV integration siteWNT): (TS28, RNA in situ) PMID:21936019
- Tet2 (tet methylcytosine dioxygenase 2): (TS25, RNA in situ) PMID:23920106; (TS28, RNA in situ) PMID:23920106
- Dnmt3b (DNA methyltransferase 3B): (TS25, RNA in situ) PMID:23920106
- Foxf1 (forkhead box F1): (TS25, RNA in situ) PMID:21905163
- Tdg (thymine DNA glycosylase): (TS28, RNA in situ) PMID:23920106; (TS25, RNA in situ) PMID:23920106
- Dnmt3a (DNA methyltransferase 3A): (TS25, RNA in situ) PMID:23920106
- Aicda (activation-induced cytidine deaminase): (TS28, RNA in situ) PMID:23920106; (TS25, RNA in situ) PMID:23920106
- Mbd4 (methyl-CpG binding domain protein 4): (TS25, RNA in situ) PMID:23920106

Further genes annotated to more specific terms (25):
- Rspo1 (R-spondin 1)
- Lef1 (lymphoid enhancer binding factor 1)
- Twist2 (twist basic helix-loop-helix transcription factor 2)
- Wnt3a (WNT family member 3A)
- Ddr2 (discoidin domain receptor family, member 2)
- Ror1 (receptor tyrosine kinase-like orphan receptor 1)
- Gata2 (GATA binding protein 2)
- Pelo (pelota mRNA surveillance and ribosome rescue factor)
- Etv1 (ets variant 1)
- Rspo4 (R-spondin 4)
- Wnt11 (WNT family member 11)
- Rnf187 (ring finger protein 187)
- Wt1 (WT1 transcription factor)
- Zeb2 (zinc finger E-box binding homeobox 2)
- Ilf3 (interleukin enhancer binding factor 3)
- Kdm1a (lysine (K)-specific demethylase 1A)
- Twist1 (twist basic helix-loop-helix transcription factor 1)
- Snai1 (snail family zinc finger 1)
- Fzd7 (frizzled class receptor 7)
- Rspo2 (R-spondin 2)
- Snai2 (snail family zinc finger 2)
- Adgre1 (adhesion G protein-coupled receptor E1)
- Srd5a2 (steroid 5 alpha-reductase 2)
- Wnt9a (WNT family member 9A)
- Frzb (frizzled-related protein)

Identifier: EMAPA:36127
Parent terms: part of mesenchymal layer of pelvic urethra of male
Child terms with annotated genes: submucosa of dorsal pelvic urethra of male (33); submucosa of ventral pelvic urethra of male (32)
